# protein C-terminal S-isoprenylcysteine carboxyl O-methyltransferase activity (GO:0004671)

Organism: Mus musculus
Source: miEAA, GO Annotations indirect mature

microRNAs (1):
mmu-miR-340-5p
